Gene set: Lipoid nephrosis
Species: Homo sapiens
Database: Enrichr library DisGeNET
Set type: genes associated with a disease
Resource: https://www.disgenet.org

Genes (37):
- IL4 (interleukin 4)
- DYSF (dysferlin)
- IL4R (interleukin 4 receptor)
- HMBS (hydroxymethylbilane synthase)
- MIR150 (microRNA 150)
- CTLA4 (cytotoxic T-lymphocyte associated protein 4)
- HPX (hemopexin)
- HYOU1 (hypoxia up-regulated 1)
- LGALS1 (galectin 1)
- ANGPTL4 (angiopoietin like 4)
- VEGFA (vascular endothelial growth factor A)
- ACTN4 (actinin alpha 4)
- KL (klotho)
- HELT (helt bHLH transcription factor)
- PDGFC (platelet derived growth factor C)
- IL13 (interleukin 13)
- EMP2 (epithelial membrane protein 2)
- CD80 (CD80 molecule)
- IGAN1 (IgA nephropathy)
- CXCL8 (C-X-C motif chemokine ligand 8)
- IL1B (interleukin 1 beta)
- NUP107 (nucleoporin 107)
- NRP2 (neuropilin 2)
- SMAD7 (SMAD family member 7)
- LINC01193 (long independently transcribed non-coding RNA 1193)
- NPHS1 (NPHS1 adhesion molecule, nephrin)
- RARA (retinoic acid receptor alpha)
- MLYCD (malonyl-CoA decarboxylase)
- CDKN1A (cyclin dependent kinase inhibitor 1A)
- IL17A (interleukin 17A)
- SLC5A4 (solute carrier family 5 member 4)
- NPHS2 (NPHS2 stomatin family member, podocin)
- SLC5A2 (solute carrier family 5 member 2)
- TLR4 (toll like receptor 4)
- MUC1 (mucin 1, cell surface associated)
- IL1A (interleukin 1 alpha)
- MMP14 (matrix metallopeptidase 14)
